Gene list: hsa-miR-4677-3p
Species: Homo sapiens
Database: Harmonizome dataset TargetScan Predicted Conserved microRNA Targets
Link: http://www.targetscan.org/cgi-bin/targetscan/vert_70/targetscan.cgi?mirg=hsa-miR-4677-3p
Set type: microRNA
Association: target gene-microRNA associations predicted using conserved miRNA seed sequences
Measurement: association by computational motif search

Genes (272):
LCLAT1, SCLT1, DCAF12, NOXRED1, CXXC5, KLK3, FSHB, ZBTB11, NUDT17, UNC79, NEXMIF, CD300A, LDHB, LRRTM4, PEX11B, USP9X, EIF3I, IMPG1, PPP1R12A, SENP7, RGS4, WDR33, MACO1, STARD3NL, BPTF,
SAMD12, GEMIN7, USP51, KCTD1, ANGPTL4, KIAA1671, EFS, HNRNPU, LCOR, SENP1, ESYT2, CASD1, ZNF521, CXCL14, SYT6, RNF170, DIXDC1, BPIFA1, CUX1, AJAP1, CHD7, NAV1, UBL4B, CSMD3, E2F2,
TAOK3, ENGASE, PXMP4, LGR6, IGDCC4, SEC24C, CHRDL1, MANBAL, FLI1, DLD, TMEM200B, GGACT, PDCD1LG2, VAPB, CSRNP3, PLS1, JPH3, ATP7B, COL4A4, SSPN, EIF1, BATF2, DCANP1, HEG1, SYNPO2,
SMG6, ANKRD12, SLC44A5, DORIP1, PIP4K2C, NDEL1, AGO1, KLF9, CCDC184, DVL3, ICMT, ZZZ3, CELF2, NT5C2, STYX, TMOD1, SLC6A6, ACVR1B, ZER1, PPFIBP2, PBX2, MAGI2, FBXO21, MSR1, IGSF1,
KLHL14, RAB2A, RIBC1, EEF1A1, ORAI3, USP12, ZMAT4, MTURN, CXCL8, GRIA3, RBM15, PARM1, ZFHX4, SERF2, PPP2R1A, APCDD1L, PALD1, KCTD21, SNX6, VRK3, PALM3, KPNA4, CYB561D1, BRWD1, CYLC1,
SOX7, DLGAP4, EML1, NLN, ZDHHC7, CLCN5, GIGYF2, CCNF, FAM169A, HSPA12A, HS3ST4, TSC22D2, SLC30A4, FZD4, MIEF1, NOL3, TEAD2, GLIS1, MUC21, KLHDC8B, TAF9B, PGRMC2, SLC8A1, ARCN1, LINGO1,
PLAGL2, A1CF, SH3KBP1, MBD2, MEF2C, PIPOX, YLPM1, PRKAA2, LRRC58, NICN1, ATG7, CR1, LSM11, TOX3, CALML4, DNAJC18, GSG1L, SRSF1, KIAA0040, MAP3K13, AMBRA1, RGMB, PIP4K2B, GPX2, SYNC,
CNBP, GDAP2, ADRB3, CDX1, APOOL, KIF3C, MKLN1, ADD2, ZNF592, PSD3, SLC9A5, SLC2A4RG, H3-3B, ILDR2, RICTOR, RPRD1A, RAPGEF2, ZNF805, RPRD2, SESTD1, DYRK2, CBFA2T2, ENTPD7, KCTD17, GPR68,
FHIP2B, POLR2F, SBK1, GPC6, CENPO, CCNY, FRMPD4, BNC2, FXR2, SMARCD1, CHRM1, NRXN2, ENTPD1, POLE3, SPARC, DCAF1, CDK16, FAXC, FGF5, TIPE3, SEZ6, ST8SIA2, CHST11, GPAT4, RAB3GAP2,
SPIRE1, CNP, RPGRIP1L, LIMD1, RPS6KA3, TNRC6B, C1GALT1, TSPAN9, ZNF264, ENAH, TMEM242, TP53INP1, HIPK1, SOX6, TOM1L2, HEYL, TMOD2, THRB, NRIP3, MYCBP, CRB2, SAMD5, B3GNT7, GSPT1, PHC3,
VAPA, OSBPL3, RASSF2, KMT2D, CHIC1, MYOCD, NFIB, PRRX1, TMEM86A, TENM4, PAPPA, GSK3B, HS2ST1, TRIM66, CBX5, STX3, HES2, SECISBP2L, RAB27B, VAX1, IGF2BP1, RGS6
